microRNA set: neurexin family protein binding (GO:0042043)
Species: Mus musculus
Database: miEAA, GO Annotations indirect mature

microRNAs (30):
mmu-miR-1192, mmu-miR-136-5p, mmu-miR-149-5p, mmu-miR-155-5p, mmu-miR-15a-5p, mmu-miR-17-5p, mmu-miR-30e-5p, mmu-miR-324-3p, mmu-miR-329-3p, mmu-miR-340-5p, mmu-miR-344d-3p, mmu-miR-344e-3p, mmu-miR-362-3p, mmu-miR-369-3p, mmu-miR-374b-5p, mmu-miR-410-3p, mmu-miR-466d-5p, mmu-miR-466f-3p, mmu-miR-466i-3p, mmu-miR-466i-5p, mmu-miR-466k, mmu-miR-466l-3p, mmu-miR-466l-5p, mmu-miR-466m-3p, mmu-miR-466n-3p,
mmu-miR-466o-3p, mmu-miR-466q, mmu-miR-495-3p, mmu-miR-7b-5p, mmu-miR-9-5p
